CDK1 (cyclin dependent kinase 1)
Homo sapiens, KEA3, PIPs library

Content: binding partners predicted by PIPs

Interacting proteins (36):
BARD1, BCAR1, BTK, CASP3, CCNB1, CCNH, CDC25C, CDC6, CDK2, CGA, CSF1R, CSNK2B, FLT1, FXR2, GRAP, HDAC1, HDAC2, INSR, JAK2, KIT, LIG1, MSH6, PDGFRB, PRKCE, RIN1,
RPS6KA5, SSRP1, STAT1, STAT5A, STK4, SYK, TYK2, UNG, WAS, YWHAB, ZAP70
